Disease: Diabetes
Species: Homo sapiens
Database: DisGeNET, all sources
UMLS: C0011847
Class: Disease or Syndrome

Score 0.3 or more (3):
- PAX6 (paired box 6)
- APPL1 (adaptor protein, phosphotyrosine interacting with PH domain and leucine zipper 1)
- EIF2S3 (eukaryotic translation initiation factor 2 subunit gamma)

Score 0.1 to 0.3 (244):
LPA, TCF7L2, FTO, GCKR, UMOD, CDKN2B-AS1, HLA-B, ARG1, LIPC, CUBN, ZFHX3, CPS1, HBB, TLR1, SLC30A3, HS6ST1, FADS2, PRKAG2, ADA, AGER, AGT, AGTR1, AHSG, AKT1, ALB,
ALDH2, AKR1B1, APOA1, APOC3, APOE, APRT, ATP2B1, BDNF, BGLAP, C2, C9, CAD, CASP3, CAT, CD34, CD36, CDKN2A, CETP, CFTR, CRP, CST3, CCN2, CTLA4, CYP21A2, DAB2,
ACE, DECR1, DPP4, ATN1, DSPP, EDN1, CELSR2, EPO, ESR1, FABP4, FOXO1, FN1, MTOR, G6PD, GABPA, GAD1, GAD2, GATM, GCG, GCK, GH1, GIP, GLO1, GLP1R, GLUL,
FFAR1, GPT, HFE, HIF1A, HLA-A, HLA-DQA1, HLA-DQB1, HLA-DRB1, HMGB1, HMOX1, HNF4A, HP, HPN, IAPP, IDE, IFNG, IGF1, IL1A, IL1B, IL1RN, IL4, IL6, IL10, IL17A, IL18,
INS, INSR, PDX1, IRS1, ITPK1, KCNJ11, KCNQ1, LEP, LGALS3, FADS1, LPL, MC4R, MFAP1, MMP2, MMP9, MTHFR, MTNR1B, NEUROD1, NFATC1, NFE2L2, NGF, NHS, NOS3, NPY, TNFRSF11B,
SERPINE1, PAX4, ENPP1, SERPINF1, PIK3CA, PIK3CB, PIK3CD, PIK3CG, PLCG1, PON1, PPARA, PPARG, PRKAA1, PRKAA2, PRKAB1, MAPK8, PTGS2, PTPN1, MOK, RBP4, REN, RENBP, CCL2, SHBG, SI,
ST3GAL4, SLC2A1, SLC2A2, SLC2A4, SLC5A1, SLC5A2, SLC34A1, SLC22A2, SPP1, STAT3, ABCC8, HNF1A, HNF1B, TGFB1, TLR4, TNF, TP53, UCP1, UCP2, UCP3, VDR, VEGFA, BEST1, TRPV1, WFS1,
PIP5K1B, NR0B2, IRS2, ALDH1A2, NR1I2, ZPR1, MGAM, SELENBP1, BAZ1B, KL, ADIPOQ, EIF2AK3, GDF15, CLOCK, RAPGEF5, CERT1, TXNIP, PPARGC1A, TRIM31, CAPN10, KAZN, SIK3, SIRT1, TMEFF2, PTPN22,
FGF21, CD274, GRHL1, NOX4, NEUROG3, TPRKB, POLK, SEMA5B, CCHCR1, BCAS3, CDKAL1, RCBTB1, CHDH, SLC30A10, MAML3, ZCCHC8, CARMIL1, ANGPTL8, RETN, SHROOM3, SUGP1, ACE2, SLC39A8, EHMT1, THSD7B,
OR2B2, OR12D3, UBXN11, UBE2Q2, FOXP2, NLRP3, RBM45, PLEKHH2, SLC30A8, PDILT, PCSK9, WDR72, COPD, GOLGA6A, LINC02694, ZGLP1, HPN-AS1, LIPC-AS1, LOC102723407

Score below 0.1, mostly text-mined (2111):
ADRB3, ALOX15, FXN, GCGR, GSK3B, HGF, LMNA, MBL2, PLG, POMC, CXCL12, SOD2, HPSE, HAMP, PNPLA3, GPBAR1, GLIS3, OR10A4, MIR146A, ABCA1, ATM, BCHE, CALCA, CTNNB1, CYP2E1,
FGF2, HHEX, IGF1R, IGFBP3, LEPR, P2RX7, PTEN, PTH, ROS1, SOD1, SST, IGF2BP2, SIRT3, PLA2G15, FOXP3, ADIPOR1, ACSS2, ACCS, INSM2, MIR126, MIR21, ADM, PARP1, APOB, APP,
ARSA, CASR, CD59, EGFR, FABP2, GAST, GHR, HMGCR, HSD11B1, HSPD1, IL2RA, CXCL8, LDLR, PYY, PTPRN, TCF7, TRPM2, APOL1, AOC3, SOCS3, HSPA14, G6PC2, ADIPOR2, RFX6, ABO,
ACHE, ANGPT1, KLK3, AVP, CEL, MAPK14, CYP3A4, DBP, G6PC1, GFAP, GPX1, ICAM1, IFNA1, IFNA13, IL2, CXCL10, KDR, LAD1, LTA, MAP6, NR3C2, MME, MPO, PPARD, MAPK1,
REG1A, SCD, SGK1, SOAT1, SPARC, SREBF1, TAC1, TRBV20OR9-2, TNFRSF1B, XBP1, PDHX, FGF23, KLF11, SOCS1, TNFSF10, HDAC3, ATP6AP2, UTS2, IL22, SOST, FFAR4, MALAT1, ACR, ADH1B, ANGPT2,
AOC2, AR, BMAL1, B2M, ENTPD1, CD68, CNR1, CYBB, NQO1, DMD, DPT, ERBB2, F3, GATA6, MSTN, GSR, GSTM1, GSTT1, HBA1, FOXA2, IGF2, IGFBP1, IDO1, INPPL1, ISG20,
MET, MT-CO2, OLR1, P4HB, PCK1, PCK2, PDK4, PTPN6, PTPRN2, S100A8, S100B, SFRP5, SREBF2, TIMP1, TLR2, CXCR4, APLN, NTN1, FGF19, NR1I3, SORBS1, ADAMTS13, MMRN1, DIANPH, SLC17A5,
APOM, IFIH1, PINK1, SPX, TRMT10A, SORCS1, APOA5, PPARGC1B, JAZF1, MIR155, MIR375, CCR2, ACTB, ADRB2, AFP, ANPEP, ANXA1, ATF4, BMP7, TSPO, VPS51, CAV1, RUNX2, CCK, CD38,
CECR, CREBBP, CRK, CUX1, CYBA, CYP19A1, DDIT3, EGR1, ERN1, FBL, F2, GIPR, GNB3, NR3C1, NRG1, HK2, HLA-C, AGFG1, HSPA5, HSP90AA1, IARS1, ICA1, IGFBP2, CCN1, TNFRSF9,
JAK2, LCN2, MAP3K5, MMP14, MT2A, NFKB1, NOS2, NUCB2, POR, MAPK7, RORC, SORT1, S100A12, SELE, SLC6A2, SLC9A3, STAT5B, STK11, TFPI, TFRC, THBS1, TKT, TRPC6, UCHL1, VEGFC,
NPHS2, AIMP2, OGT, DEGS1, TNFSF11, PEA15, RIPK1, GRAP2, DCAF1, TRIM13, AKR1A1, SLC19A2, AHSA1, OGA, PSIP1, WDHD1, SIRT2, CLEC16A, ANGPTL2, PADI4, RNF19A, POLDIP2, HAVCR1, SIGLEC7, HPGDS,
SETD2, SIRT6, ADA2, SELENOS, TRIB3, P2RY12, NOX5, PPP1R3B, RPAIN, CNDP1, IL33, GPR119, HCAR2, MIR132, MIR223, MIR27A, MIR29A, MIR34A, ERVK-18, RN7SL263P, MTCO2P12, NAT2, ACACB, ACP1, ADCY5,
ADORA1, GRK2, AGRP, JAG1, AMBP, AMPD1, APOA4, ARR3, ATP2A2, BCL2, BMP2, BRS3, BTF3P11, CALR, CAPN1, CASP1, CD40, CD40LG, CD44, CDK4, CDKN1C, CEACAM5, CHGA, CLU, CMKLR1,
COL9A3, COPA, CP, CPE, CSF2, CSF3, CXADR, CYP2C19, CYP2C9, CYP2D6, DCN, DLD, ELANE, ELK3, EPHB1, ACSL1, PTK2B, FOXM1, FLNA, NR5A2, GFER, GOT2, HCLS1, CFH, MNX1,
HMGA1, HSPA1A, HSPA1B, HSPA4, HSPB1, IDDM7, IFNAR1, IL2RB, IL6R, ITGAM, ITGB2, KLK1, KNG1, LGALS1, LNPEP, LOX, LRP2, SMAD3, MEN1, MGP, MIP, MMP1, MMP8, MYD88, CCN3,
NPPC, REG3A, PRKN, PC, SERPINA5, PCSK1, POLA1, PGM1, PIN1, PLA2G1B, PLAT, PLTP, PON2, PPIA, PPID, PPP1R3C, PRKAR1A, PRKCA, PRL, PROX1, PSMD9, PTPN2, PTX3, RAC1, RAF1,
RARRES2, S100A1, S100A9, CCL5, CXCL5, SELP, SELENOP, SMS, SNCA, SPG7, SPINK1, SYP, TCF3, ZEB1, TFAM, TFE3, TH, TM7SF2, TNFRSF1A, TTR, TXN, TYK2, VCAM1, VWF, ZFP36,
CNBP, MANF, PLA2G7, KMT2D, KHSRP, PDE5A, BECN1, PROM1, PER3, CDC123, ABCG2, SOX13, CARTPT, ABCG1, NOS1AP, DGCR2, SH2B3, DNM1L, PPIF, NAMPT, TUBB4B, FST, TREH, ATF6, CELA3B,
DDAH1, CD2AP, NOX1, ANGPTL3, DESI1, PSAT1, GAL, MLXIPL, ANGPTL4, GP6, IL23A, ARID4B, UBASH3A, TET2, SLC52A1, SLC47A1, IMPACT, CISD1, IL21, FN3K, HHIP, MUL1, DHX40, ZC3H12A, SLC2A10,
TRIM63, C1QTNF5, FBXO32, TRPM6, NRG4, CBLL2, SLC35G1, IFNL3, GSTK1, SUMO4, MIR15B, MIR200B, MIR210, CISD2, MIR146B, CXADRP1, FOXO6, LINC01672, PERCC1, ACACA, ADCYAP1, ADD1, ADH1C, ADORA2A, ADORA2B,
ADRA2B, AGTR2, APLNR, AKT2, ALCAM, ALOX12, AMD1, AMD1P2, AMH, SLC25A4, AIRE, XIAP, FAS, ARNT, ATF3, ATP2B2, ATR, BAX, BCL2A1, CFB, BGN, BLK, BMP6, BRCA1, BSG,
BTC, KLF9, PTTG1IP, CA2, CALCR, CANX, CAPN2, CASP8, CASQ1, CAV3, CCKAR, CD3E, CD14, MS4A1, CD80, CD86, CDKN2B, CETN1, CHI3L1, CHRM3, CCR5, CNTF, COL11A2, COMT, CPOX,
CPT1A, CRMP1, CRYZ, CSN2, CTSB, CTSD, CTSS, CYP1A1, CYP2B6, CYP2J2, CYP7A1, CYP8B1, CD55, DDT, DEFB1, DHPS, DNMT1, DPYD, DPYS, DUSP1, DYRK1A, ECE1, EDNRB, EIF5A, CELA1,
ENO2, EPOR, ERBB4, ERCC2, EREG, ETV3, EZH2, F2R, F2RL1, F10, FAP, FASN, FBN1, FDPS, FES, FGFR4, FKBP4, FKBP5, FOXO3, FLG, FLII, FLT1, FMO3, GAP43, GATA3,
GATA4, GC, GCH1, GGT1, CBLIF, GJA1, GJA3, GLRX, GNAO1, GPR35, GRN, GSTP1, GYPA, GYPB, GYPE, HDAC2, HLA-DQA2, HLA-DQB2, HRC, PRMT1, HSPB2, IGFALS, CXCR1, IL15, IRAK1,
ITPR1, ITPR3, JUN, JUND, KCNJ1, KCNMA1, KIR2DL2, KRT16, LBP, LCK, LIF, LIG4, LIPE, SMAD2, MAFD2, MAPT, MAS1, MC3R, MDM2, MECP2, MEFV, MIF, MMP3, MSMB, MST1,
MSX2, MT1A, MT-TL1, MVD, MYC, MYH9, NFKB2, NIDDM2, NOTCH1, NOTCH3, NPHS1, NPPA, NPPB, OGG1, OGN, P2RY1, PAEP, PAWR, PCNT, PCSK2, PCYT1A, PECAM1, PGC, PGF, PHB1,
SERPINA1, PKD1, PLAG1, PLIN1, PLXNA2, PON3, PRKCB, DNAJC3, PSPN, PROC, PROS1, PSMA6, PSPH, PTGS1, PTHLH, RAD1, PVR, PVT1, RNASE3, RPS6KB1, SALL1, CCL20, CCL21, SELL, SFTPD,
SHC1, SLC6A4, SLC6A8, SLC11A1, SLC18A2, SMPD1, SNAI1, STAT1, STAT5A, STX4, STXBP1, STXBP3, SULT1A1, SYN2, TACR1, TAPBP, TAT, TBP, TEK, TFF3, TG, TGM2, TIMP3, TIMP4, TLR3,
TSPAN7, TSPAN8, TNNI3, TPD52, TPO, NR2C2, TSC2, TWIST1, UBE2I, UTRN, VDAC1, VGF, VIM, WNT1, YY1, YWHAZ, ZMYM2, AIR, ALMS1, ST8SIA4, TNDM, NR4A3, SLC7A5, FZD4, PLA2G6,
DENR, TNFRSF6B, CES2, KAT2B, ARHGEF7, WASF1, HSPB3, F2RL3, ARTN, SLC33A1, GPR55, KLF4, CD163, GLP2R, PPIG, NPEPPS, BMS1, ELMO1, NR1H4, ABCB6, CELA3A, RIDA, SEMA3A, NOD1, NSA2,
HYOU1, SCGN, NFAT5, TCFL5, LILRB1, SLC22A7, KCNQ1OT1, DKK1, LPIN1, PES1, CABIN1, DDAH2, SMUG1, DAPK2, BACE1, PRPF6, TXN2, POC1A, PAMR1, FETUB, FOXD3, INTU, IL17B, TBK1, IL20,
ASCC1, IER3IP1, SDF4, CYB5R4, DTL, TLR9, ERRFI1, TREM2, KRT20, DLL4, TRPM7, STAP2, KDM3A, ZNF395, FAM20C, PNPLA2, CAMK1D, JPH3, CIP2A, UBL5, TRPV4, BACH2, IGAN1, NOD2, ABCG8,
EBF2, SLC52A2, VTCN1, LIN28A, HDAC11, COL18A1, TXNDC5, MFRP, PPP1R15B, ABCC11, DNER, PRRT2, DBA2, UCN3, C1QTNF3, SLC26A9, NOXO1, TMEM18, SLCO6A1, BPIFA2, PWAR1, C2CD4A, PLB1, CREBRF, SLC16A11,
TMPRSS6, CRTC2, ZBTB7C, TPCN2, IL27, FRMD3, BTBD8, GPIHBP1, PWAR4, TBPL2, C2CD4B, C1QTNF12, MIR122, MIR145, MIR15A, MIR184, MIR199A1, MIR199A2, MIR19A, MIR200C, MIR204, MIR22, MIR29B1, MIR29B2, MIR17HG,
MIR499A, MBOAT4, MIR483, MIR486-1, NCF1, GGTLC5P, GGTLC3, GGT2P, GGTLC4P, C20orf181, KIR2DS2, MICA, PGR-AS1, TNDM1, H3P40, A2M, SERPINA3, ABL2, ASIC1, ACVR2B, ADAM10, ADCY3, ADCY8, PLIN2, ADRA1A,
ADRA2A, AGA, AHR, AIF1, ALAS1, ALDH1A1, ABCD2, ALOX5AP, ALPI, ALPP, AMY2A, ANXA2, APC, APCS, APOA2, APOH, AQP7, AREG, ARRB2, SERPINC1, ATIC, RERE, FXYD2, ATP2A1, ATP5PF,
KIF1A, AVPR1A, BAAT, BAD, CCND1, HCN2, BCR, BID, BMP4, BMPR2, BNIP3L, DST, BRCA2, KLF5, C1QBP, C3, C4A, C4B, C5AR1, CACNA1E, SLC25A20, CALB1, CALM1, CALM2, CALM3,
CAPN3, CAPS, CARS1, CASP9, CBLB, CBS, CCKBR, CD1D, CD8A, CD19, CD27, CD28, CD33, SCARB1, CD47, CD69, CDC42, CDH1, CDH5, CDH11, CDH13, CDK2, CDK5, CDKN1B, CDKN3,
CD52, CEBPB, CENPA, CTSC, CHAT, CHIT1, CHRNA4, CISH, CLCN7, CLK2, CLPS, CCR1, ACKR2, LTB4R, CNP, COL1A1, COL6A3, COMP, KLF6, CPB1, CPD, CLDN4, CPT2, CR2, CREB1,
ATF2, CREM, CRH, CRY1, CS, CSE1L, CSF1, CSF1R, CSF2RA, CSK, CSTA, CTAA1, CTBS, CTF1, CTNND1, CTRB1, CTSG, CTSK, CTSL, CX3CR1, CYC1, CYP1A2, CYP2D7, CYP11B2, CYP24A1,
CYP27A1, CYP27B1, DGKQ, DAPK1, DAPK3, DBH, DCX, DDOST, DEFA1, DEFA3, DIAPH1, DIH1, DIO2, DIO3, DLAT, DLX3, DNAH8, DNASE1, DNM2, DNMT3A, DSC3, RCAN1, DSG3, HBEGF, DUSP4,
DUSP9, E2F1, EBF1, EDA, EDNRA, EEF2, EFNB2, EGF, EIF2S1, EIF4E, EIF4EBP1, EIF4EBP2, SERPINB1, ENG, ENO1, EP300, EPHB2, ERBB3, ERCC1, ERG, ESD, ESRRA, ETS1, EXT2, F5,
F11, FABP1, FABP5, FAT1, FBN2, EFEMP1, FBP1, FCGRT, GPC4, FGB, FGF1, FGF13, FGFR1, FGL1, FHL1, FHL2, FLT4, FOLR1, FOLR2, FOS, FOSB, NR5A1, FUT2, SLC37A4, GALNS,
GALNT3, GAPDH, GAS1, GAS6, OPN1MW, GDF2, GDF10, GDNF, GFPT1, GHRH, GJA4, GJA5, GK, GCLC, GLUD2, GNAT1, GP1BA, CXCR3, UTS2R, MCHR1, GPR39, GPR42, FFAR2, GPX4, GRIA2,
GRIN1, GRIN2A, GRIN2B, GRM2, CXCL1, GSN, GSTA4, GTF2H4, GUSB, GYS1, GZMB, H1-2, HABP2, HAS2, HBG2, HCRT, HLA-DMA, HLA-DMB, HLA-DPB1, NR4A1, HNF4G, SLC29A2, HNRNPK, HOXA3, HPX,
HRH1, HSD3B1, HSD11B2, HSF1, HSPA2, HSP90AB1, NDST1, HTC2, HTR2A, HTR2C, TNC, IBD2, IBSP, ID1, IDDM3, IDDM4, IDDM11, IFNAR2, IGF2R, IGFBP5, IL1R1, IL3, IL7, IL7R, IL9,
IL12B, IL13, IL15RA, ILK, IMPDH1, IMPDH2, ING1, ING2, INSL3, INSM1, INSRR, IRF1, IRF7, ISL1, ITGAX, ITGB7, ITIH1, JAK1, JUNB, KCNC2, KCNE1, KCNH2, KCNJ3, KCNJ5, KCNJ6,
KCNJ9, KCNN4, KIR2DL3, KISS1, KRAS, KRT5, KRT8, KRT18, KTN1, LAMC2, LAMP2, RPSA, LCP1, LETM1, LGALS3BP, LGALS4, LOXL2, LRP5, LRPAP1, LTBR, LYZ, MXD1, SMAD1, SMAD4, SMAD7,
MAOA, MAP2, MB, MC2R, SMCP, ADAM11, DNAJB9, MDM4, MEF2A, MFGE8, MGAT2, KITLG, CXCL9, MITF, MLH1, MAP3K9, MLN, FOXO4, MMP10, MNAT1, MPG, MRE11, ABCC1, MSH3, MT1E,
MT-CO1, MT-CYB, MTM1, MT-ND1, MT-ND5, MTNR1A, MTTP, MUSK, MUTYH, MYF6, NAB2, NCAM1, NCK1, NDN, NEFL, NFATC3, NFATC4, NFIL3, NGFR, CAPN10, NNAT, NME1, NNMT, NOS1, NOTCH2,
SLC11A2, NRF1, NRTN, YBX1, NTS, NTSR1, NUMA1, OAS3, OAT, ODF1, ORM1, OXA1L, OXTR, P2RX4, PA2G4, FURIN, PAM, PAX2, PBX1, PCBD1, PCMT1, PDC, PDCD1, PDE4D, PDE7A,
PDGFRA, PER1, PF4, PF4V1, ABCB1, SLC25A3, SERPINB6, PIM1, PIK3R1, PKLR, PKM, PKNOX1, PLAGL1, PLAUR, PLCB3, PLEK, PLK1, PLN, PLXNA1, PODXL, PPP1R3A, PPY, PREP, PRKCD, MAP2K3,
MAP2K6, PRSS1, MASP1, PRSS8, PSEN1, PSEN2, PSMD7, PSMD10, PTBP1, PTGDS, PTGIS, PTH1R, PTPRD, PTPRF, NECTIN1, RAC2, RAG2, RAPSN, RBP3, RCN2, OPN1LW, REG1B, RELA, REST, RFC2,
RGS1, RHEB, RHO, RIT2, RNASE2, BRD2, ROBO1, ROCK1, RP9, RPL10, RPL29, RPL36A, RPS6, RPS19, RXRG, RYR2, RYR3, CLEC11A, SCN2A, SCN10A, SRL, CCL4, CCL11, CCL16, CCL22,
CXCL11, SDC4, SELPLG, SRSF6, SGCA, ST6GAL1, PMEL, SIX1, SKP2, SLC1A3, SLC2A3, SLC3A1, SLC5A3, SLC7A2, SLC9A1, SLC12A3, SLC19A1, SLC22A1, SMARCA4, SMO, SNAP25, SNRNP70, SOD3, SORD, SORL1,
SOS1, SOX2, SOX4, SP1, SPR, SPRR2A, AKR1D1, SRY, ITPRID2, SSTR4, SSTR5, ST2, ST13, STAT2, STAT4, STC1, ELOVL4, STIM1, STX1A, SUV39H1, VAMP2, SYT1, SYT5, ADAM17, TAGLN,
TALDO1, TAP1, TAP2, TBX1, TBXA2R, TCF4, TCF19, TCF21, TRD, CRIPTO3, TDO2, TERF1, TGFA, TGFB2, TGFBI, TGFBR2, THBS2, THBS4, THRA, THRB, KLF10, TIE1, TIMP2, TLE3, TLR5,
TMSB4X, TNFAIP3, TPM4, CRISP2, TRAF6, TRPC3, TSC1, TST, TTC4, TTN, UPP1, UPK2, USF1, KDM6A, VASP, VEGFB, EZR, VIP, VPREB1, LAT2, NSD2, WNT5A, WNT6, WNT7A, WRN,
XBP1P1, XK, XPC, XRCC1, YES1, ZNF236, PXDN, TUBA1A, PAX8, SCG2, SLMAP, DDX39B, NTT, STAM, ECB2, AAAS, HBHR, AKAP1, MKKS, TAM, UBL4A, TKTL1, AXIN1, BRAP, TAGLN2,
EEA1, EIF2S3, CUL1, IRS4, ELP1, LGR5, MAPKAPK5, MADD, TP63, NCOA1, DYNLL1, VAMP4, IDDM17, DGAT1, TNFSF14, FADD, SIGLEC5, TNFRSF11A, TNFRSF10B, SUCLA2, NRP1, CCN5, CCN4, SPHK1, FUBP1,
EIF2S2, TRPA1, CH25H, RPL14, GPRC5A, SLC7A7, MTA1, SLC16A4, SLC16A3, ARHGEF1, PCSK7, LPAR2, ARHGEF2, HACD1, PTTG1, NOG, MSC, STK17B, PIWIL1, B4GALT5, SLIT2, LONP1, CIAO1, CD101, CYP7B1,
NCR1, AIM2, MAP4K4, HOMER1, PCYT1B, CHST3, ROCK2, NAPSA, MAPK8IP1, ADAMTS4, ADAMTS1, GAL3ST1, BAG3, EI24, CIRSR, H6PD, BCAR1, IKBKE, LPIN2, SEMA3E, SART3, HDAC9, HDAC4, RASSF2, IP6K1,
GIT2, KEAP1, TBC1D4, NUAK1, RNF10, MFN2, MVP, CASP8AP2, BCL2L11, INSL5, PARP2, MAMLD1, GJC1, ABCC5, NR1H3, PTPRU, RASGRP1, WASF2, TSHZ1, DDX39A, GDF11, MRPS31, RABEPK, ABCC4, CDK2AP2,
STUB1, SIGMAR1, LANCL1, TNIP1, LAMC3, KLF2, MICU1, CITED2, CORO2B, RACK1, PEMT, CPQ, RAPGEF3, RBM14, LYPLA1, VAV3, TOMM40, TIMM44, CAP1, CARM1, SEMA4D, FBLN5, CIB2, DEAF1, UBD,
PRDX4, AGPAT2, SLC35A1, CCT4, CCT2, GNLY, SLCO1B1, SH2B2, IVNS1ABP, POSTN, CELF1, CXCR6, TNFSF13B, MASP2, GIPC1, DHS, SEPTIN9, WASF3, USP19, MALT1, MMP24, CPSF4, SUB1, RALBP1, PRSS21,
BTG3, ERP29, EBNA1BP2, METAP2, IMMT, SLC27A2, KIF2C, LIAS, RAPGEF4, ESM1, NUP42, RPP14, BTN2A1, PTPRT, FAF1, SLC7A9, MAP4K5, IRAK3, AKAP13, PTGDR2, DUSP12, KLF12, SLCO2B1, PARK7, RBPJL,
STK38, PHB2, ACOT7, PDAP1, MRAS, VASH1, AAK1, ANKRD26, NLRP1, INPP5F, SACM1L, KLRK1, TPX2, PDCD11, UNC13A, MYO16, KDM6B, PASK, ATG4B, TBC1D1, FBXO28, PHLPP1, MCF2L, SIRT4, ABCB10,
NPTXR, TRAM1, BRD4, RBFOX2, LPAR3, ELP5, RAB38, TMEM245, PANX1, ZNF318, TAFA5, ARIH1, TPSG1, BACE2, PART1, TPGS2, KANK2, SH2B1, TIPARP, SNED1, GORASP2, TKFC, ACOT11, LRIT1, PHGDH,
FBXO25, ANKRD2, BSCL2, GREM1, ATP2C1, LAT, SND1, FOXP1, TAF5L, CACYBP, NAAA, HCAR1, GPR162, SGSM3, MAT2B, SLCO1B3, TRBV7-8, REM1, DEXI, LAMTOR2, OSTM1, FLVCR1, STXBP6, TRPM5, ICOS,
EEF2K, NME7, SEC61A1, GPR132, DSE, PADI1, CERS2, NRBP1, SH3KBP1, ERVW-1, NT5C, PIK3R4, MBL3P, F11R, TMED7, TFB1M, METTL9, INSIG2, GLRX5, MZB1, NT5C3A, CLEC1B, TLR7, DACT1, DCDC2,
ISYNA1, HSD17B7, SIRT7, RAB14, UFM1, PIAS4, ATP6V1H, SF3B6, RASD1, ZFR, EMCN, GHRL, MAP3K20, IL17D, HDL3, IL20RA, FAM3B, H2BC12L, TREM1, SIAE, SMOX, APBB1IP, ROBO4, DDIT4, EPB41L4B,
ARL15, FBLIM1, CNNM2, DYM, VPS13C, CASZ1, MOCOS, ANO1, RHOT1, FBXW7, SLC29A3, GIMAP5, HEMGN, MEG3, SOX6, PLXNA3, MIOX, ITLN1, FERMT1, ENAH, PAG1, ACOT13, GSDMB, GPRC5C, ZC4H2,
NSFL1C, MYDGF, PCDHGA4, TRPV5, CYP26B1, SLC2A9, ASAH2, SUCNR1, SPHK2, NMUR2, ENY2, CHPT1, ADAMTS9, ACKR3, AKR1B10, COQ9, PCBP4, GOPC, PELI1, ADAMTSL3, GJD2, AS3MT, AHRR, CFAP97, RNF213,
MARK4, ZNF410, NEUROD4, PCTP, OPRPN, ARHGAP22, GER, SCPEP1, LGR6, NIF3L1, PROK2, SRR, THADA, UBE2O, CIDEC, PCIF1, DMRTA1, PRDM16, TSPYL2, LHPP, TNMD, STRA6, ABCG5, COP1, IKZF5,
GORASP1, PDIA2, WDR13, MFSD1, GNPNAT1, WNK1, ASPSCR1, MBOAT7, FSD1, PAGR1, CORO7, NLRX1, SHCBP1, VASH2, BICC1, MOGAT2, ALPK1, SCUBE1, CDK5RAP3, FLAD1, PDGFD, SETD7, KCNH6, TSC22D4, MED25,
ELOVL3, SESN2, CRISPLD2, KCNK16, SETDB2, ANGPTL6, FSD1L, MIXL1, CCDC8, MAGT1, TKTL2, SLC41A2, ASCC2, NLRC5, SYVN1, HOPX, ZGPAT, SPZ1, ATP5MK, HAVCR2, ORAI1, PLXDC2, KRT90P, GALP, WNT3A,
UCN2, KNSTRN, BMF, PYGO2, RFT1, TIMD4, ARRDC4, CTBP1-DT, GGTLC1, MTG1, NAF1, SLC38A5, TP53INP1, IL17F, SLC46A1, AZIN2, TXNRD3, CYGB, MYSM1, C1QTNF7, MARCHF3, GPR146, SLC22A12, ABHD15, SNAP47,
LRG1, ARAP1, TADA1, THEM4, DCD, MRGPRX3, MRGPRX4, MSS51, CYP2R1, DEGS2, CEP20, MSI2, TSACC, GPR151, TAAR1, KLF14, UPRT, SIRPA, PIWIL4, SERPINA12, WIPF2, LYPD4, CILP2, PDIK1L, SIK1,
ERFE, UPP2, KLB, PPM1K, SLC2A12, OXER1, SGMS2, PTCRA, ARID2, PAOX, PRSS55, NRK, LRRC55, RANP1, GPRC6A, FNDC5, ANGPTL5, PTF1A, TCERG1L, NEGR1, MRGPRX1, HS6ST3, NEAT1, HECTD4, KSR2,
RSPO1, BPIFA4P, MMAB, BRINP3, ARMH1, GADL1, TSPAN33, VWA2, NANOS3, CYCSP51, SOX2-OT, GPR142, ZACN, SLCO4C1, TICAM2, NDUFS7, ENHO, LINC-PINT, LINC01550, LIN28B, MAFA, C1QL3, LINC01194, GTF2H5, MIRLET7G,
MIR130A, MIR140, MIR143, MIR148A, MIR150, MIR152, MIR182, MIR185, MIR190A, MIR200A, MIR203A, MIR211, MIR214, MIR216A, MIR217, MIR221, MIR222, MIR23A, MIR24-1, MIR25, MIR296, MIR302A, MIR30D, MIR30E, MIR31,
MIR320A, MIR93, MIR98, RNASEK, MIAT, CDNF, VN1R17P, GPR166P, MIR330, MIR338, MIR377, MIR424, MIR449A, HNP1, MIR409, MIR503, NPS, DELYQ11, ECSCR, H3P37, MIR618, INS-IGF2, POTEF, OPN1MW2, PSS,
HOTAIR, SOD2-OT1, KIF28P, IBD20, H3C9P, C4B_2, TMED7-TICAM2, AAA1, MIR466, ARAP1-AS2, VIM-AS1, RBM14-RBM4, TMX2-CTNND1, KLRC4-KLRK1, ERVK-20, ARAP1-AS1, OPN1MW3, LINC01150, EMSLR, TRPM2-AS, MIR6835, LOC102724197, LOC102724334, LOC102724560, TP53COR1,
SKAP1-AS2, CERNA3, CST12P, ERVK-32, LOC111674464, LINC02605, LOC113664106, H3P8, H3P28, H3P42, H3P10
